Organism: Mus musculus
Source: miEAA, miRWalk GO mature

microRNAs (5):
- mmu-miR-149-5p
- mmu-miR-17-5p
- mmu-miR-425-5p
- mmu-miR-181a-5p
- mmu-miR-541-5p

microRNA set: GO0004726 non membrane spanning protein tyrosine phosphatase activity
